# lipid storage

Organism: Schizosaccharomyces pombe
Source: Gene Ontology annotations
Aspect: biological process
Evidence codes: EXP inferred from experiment; IBA biological aspect of ancestor; IC inferred by curator; IEA electronic annotation; IMP mutant phenotype

The accumulation and maintenance in cells or tissues of lipids, compounds soluble in organic solvents but insoluble or sparingly soluble in aqueous solvents. Lipid reserves can be accumulated during early developmental stages for mobilization and utilization at later stages of development.

Genes annotated directly (7):
- fit1 (CoA pyrophosphatase (FIT) family lipid storage protein): involved in, IEA
- nem1 (Nem1-Spo7 phosphatase complex catalytic subunit Nem1): involved in, IMP PMID:30116786
- plh1 (phospholipid--diacylglycerol acyltransferase Plh1): involved in, EXP PMID:28011631; IBA; IEA
- ned1 (lipin, phosphatidate phosphatase Ned1): involved in, IMP PMID:30116786
- vps66 (acyltransferase): involved in, IC
- dga1 (diacylglycerol O-acyltransferase Dga1): involved in, EXP PMID:28011631
- sei1 (seipin): involved in, IEA; IBA

Further genes annotated to more specific terms (4):
bbl1 psd2 are1 are2

Identifier: GO:0019915
Synonyms: lipid retention; retention of lipids; sequestration of lipids; storage of lipids
Parent terms: is a nutrient storage
Child terms with annotated genes: lipid droplet formation (8)
